microRNA set: RP11-254F7.2
Species: Homo sapiens
Database: miEAA, NPInter mature

microRNAs (11):
- hsa-miR-3139
- hsa-miR-370-3p
- hsa-miR-106a-3p
- hsa-miR-1271-3p
- hsa-miR-96-5p
- hsa-miR-28-3p
- hsa-miR-6893-3p
- hsa-miR-330-3p
- hsa-miR-296-3p
- hsa-miR-708-3p
- hsa-miR-182-3p
